Organism: Homo sapiens
Source: Harmonizome dataset NURSA Protein-Protein Interactions
Set type: interacting protein
Association: protein-protein associations by co-occurrence of proteins in complexes recovered using IP-MS
Measurement: protein complex by immuno-precipitation followed by mass spectrometry

Genes (1):
DOCK7

Gene set: DOCK8
dedicator of cytokinesis 8. This gene encodes a member of the DOCK180 family of guanine nucleotide exchange factors. Guanine nucleotide exchange factors interact with Rho GTPases and are components of intracellular signaling networks. Mutations in this gene result in the autosomal recessive form of the hyper-IgE syndrome. Alternatively spliced transcript variants encoding different isoforms have been described.[provided by RefSeq, Jun 2010] (NCBI Entrez Gene Database, 81704)
Link: http://www.ncbi.nlm.nih.gov/gene/81704
